male organism
Drosophila melanogaster, FlyEnrichr library Anatomy GeneRIF

Set type: genes linked to the term through PubMed papers that mention both

Genes (13):
Ance, bam, BigH1, chinmo, Mdr49, Mdr50, Mdr65, mei-W68, mir-9a, Mlh1, p53, Thor, tra
